# PMC8329233-41598 2021 95122 MOESM10 ESM.xlsx-Periphery - Early VS Normsl-Peripheral Retina Up-Regulated Early AMD VS Normal

Organism: Homo sapiens
Source: Enrichr library Rummagene signatures
Set type: gene sets mined from supplementary tables of open-access papers
Resource: https://rummagene.com/

Labelled up (33):
ACTG2, ADGRL4, APBB2, AZGP1, CCNO, CDC42EP3, DES, EDARADD, FAM107A, FHIT, GCNT2, H4C1, H4C11, H4C12, H4C13, H4C14, H4C15, H4C16, H4C2, H4C3, H4C4, H4C5, H4C6, H4C8, H4C9,
MMAA, RHCE, RHD, RPL23A, RPL39, S100A11, SLC19A3, TRIM24

Study: PMC8329233
